G protein-coupled estrogen receptor activity (GO:0038054)
Mus musculus, miEAA, GO Annotations indirect mature

microRNAs (4):
mmu-miR-125b-1-3p mmu-miR-216a-5p mmu-miR-30e-5p mmu-miR-758-3p
